GO term: mitochondrial outer membrane translocase complex assembly
Species: Nakaseomyces glabratus CBS 138
Database: Gene Ontology annotations
Description: The aggregation, arrangement and bonding together of a set of components to form a mitochondrial outer membrane translocase complex.
Identifier: GO:0070096
Synonyms: mitochondrion outer membrane translocase complex assembly; TOM complex assembly
Parent terms: is a protein-containing complex assembly; part of outer mitochondrial membrane organization
Aspect: biological process
Evidence codes: IEA electronic annotation

Genes annotated directly (1):
- CAGL0M11473g: acts upstream of or within, IEA
